Pathway: mRNA decay pathway
Species: Homo sapiens
Database: Rat Genome Database Pathway Ontology annotations
Description: The pathways of mRNA quality control whereby erroneous mRNA is degraded in the nucleus or cytoplasm, or normal mRNA accumulated in the nucleus is degraded.
Identifier: PW:0000546
Synonyms: mRNA quality control pathway; mRNA surveillance pathway
Parent terms: is a RNA degradation pathway
Evidence codes: IEA electronic annotation

Genes annotated directly: IEA from KEGG (83):
ACIN1, CASC3, CLP1, CPSF1, CPSF2, CPSF3, CPSF4, CPSF6, CPSF7, CSTF1, CSTF2, CSTF2T, CSTF3, DAZAP1, DDX39B, EIF4A3, ETF1, FIP1L1, GSPT1, GSPT2, HBS1L, MAGOH, MAGOHB, MSI1, MSI2,
NCBP1, NCBP2, NUDT21, NXF1, NXF2, NXF2B, NXF3, NXF5, NXT1, NXT2, PABPC1, PABPC1L, PABPC1L2A, PABPC1L2B, PABPC3, PABPC4, PABPC4L, PABPC5, PABPN1, PABPN1L, PAPOLA, PAPOLB, PAPOLG, PCF11, PELO,
PNN, PPP2CA, PPP2CB, PPP2R1A, PPP2R1B, PPP2R2A, PPP2R2B, PPP2R2C, PPP2R2D, PPP2R3A, PPP2R3B, PPP2R3C, PPP2R5A, PPP2R5B, PPP2R5C, PPP2R5D, PPP2R5E, PYM1, RBM8A, RNGTT, RNMT, RNPS1, SAP18, SMG1, SMG5,
SMG6, SMG7, SRRM1, SYMPK, UPF1, UPF2, UPF3A, UPF3B
